# Suppression Of Phagosomal Maturation

Organism: Homo sapiens
Source: Enrichr library Reactome Pathways 2024
Set type: genes taking part in a curated pathway
Resource: https://reactome.org/download-data

Genes (23):
UBA52, NOS2, SAPM, NME1, ESXH, RV1410C, ATP6V1H, UBC, PPE2, ESXG, HGS, KPNB1, RPS27A, UBB, LPRG, PTPA, KPNA1, SECA2, RAB7A, CORO1A, VPS33B, RAB5A, LPDC
